Organism: Escherichia coli K-12 MG1655
Source: iModulonDB, dataset precise278
Method: independent component analysis of an RNA expression compendium
Expression variance explained: 0.00%

Member genes:
- araD (b0061): L-ribulose-5-phosphate 4-epimerase AraD [Carbohydrate transport and metabolism]
- araA (b0062): L-arabinose isomerase [Carbohydrate transport and metabolism]
- araB (b0063): ribulokinase [Nucleotide transport and metabolism]
- lacZ (b0344): beta-galactosidase [Carbohydrate transport and metabolism]
- mhpC (b0349): 2-hydroxy-6-ketonona-2,4-dienedioate hydrolase [Function unknown]
- mhpD (b0350): 2-hydroxypentadienoate hydratase [Secondary metabolites biosynthesis, transport, and catabolism]
- mhpF (b0351): acetaldehyde dehydrogenase (acylating) [Secondary metabolites biosynthesis, transport, and catabolism]
- mhpE (b0352): 4-hydroxy-2-oxovalerate aldolase [Amino acid transport and metabolism]
- fabA (b0954): beta-hydroxyacyl-acyl carrier protein dehydratase/isomerase [Lipid transport and metabolism]
- fabB (b2323): beta-ketoacyl-[acyl carrier protein] synthase I [Lipid transport and metabolism]
- pheA (b2599): fused chorismate mutase/prephenate dehydratase [Amino acid transport and metabolism]
- yqfA (b2899): hemolysin-III family protein [Function unknown]
- rhaA (b3903): L-rhamnose isomerase [Carbohydrate transport and metabolism]
- tabA (b4252): DUF386 domain-containing toxin-antitoxin biofilm protein TabA [Carbohydrate transport and metabolism]
- yjgL (b4253): protein YjgL
- hsdR (b4350): type I restriction enzyme EcoKI endonuclease component [Replication, recombination and repair]
- yjjB (b4363): putative succinate exporter YjjB [Function unknown]

iModulon: BW25113 iModulon
Function: Transcriptional difference between BW25113 and MG1655
Category: Genomic Alterations
